BL-PDS5B (PDS5B)
Homo sapiens, Harmonizome dataset NURSA Protein Complexes

Set type: protein complex
Association: protein-protein complex associations by identification of protein in complex recovered using IP-MS
Measurement: protein complex by immuno-precipitation followed by mass spectrometry

Genes (164):
EWSR1, SNRPD2, INTS8, SNRPD3, EIF2A, RPL18, SMC3, HNRNPK, PRAMEF22, XRCC1, ACTC1, PSIP1, DDX3Y, EEF1A2, BTF3, RPL10A, EIF4A3, SNRPC, HNRNPA2B1, INTS1, HNRNPM, S100A13, TRMT112, TUBB4B, RPLP2,
EEF1G, SERBP1, TOP2A, SMC1A, NUMA1, APEX1, MATR3, TCOF1, HNRNPD, CFAP44, H2AC8, TUBA3E, SP100, GAPDH, NPM1, YARS1, KIF2A, PA2G4, H2BC10, INTS9, SART1, HNRNPU, HLTF, MTCL1, HSPA1B,
EIF2S1, RPL11, LRRC73, RACGAP1, PPIA, ACTB, RBM10, EMG1, RPS25, HSP90AA1, H4C16, SERF2, RPS14, RPL31, CLASP1, SRP14, EIF2S2, PAK4, G3BP1, RPS27A, H1-1, POLR1E, EIF1AX, RPS26, INTS3,
HMGB2, HMGA1, INTS5, HNRNPA0, NONO, HSPA5, RPS19, DDX5, DDX17, XRCC6, RPL7A, RCC2, HSPD1, GTF2I, ABCF1, RPLP0, MORC2, FUS, SNRPE, HSPA8, SNRPA, INTS4, RPL9, PPP2CA, PCBP1,
DDX50, TXN, PRDX3, MRTO4, EEF1B2P3, HNRNPR, UBTF, HNRNPA1, HSP90AB1, EIF2S3, PPIB, INTS7, NOLC1, TRIP13, AFAP1, VIM, ALYREF, SNRNP200, KHDRBS1, TUBA1B, HMGB1, SARNP, EXOSC2, DDX3X, NACA,
INTS6, DHX15, NUCLEOLIN, RPS13, SCAF4, ILF2, PARP1, RPS11, XRCC5, NUCKS1, SFPQ, LRRC47, USP10, DEK, PLEC, EIF5B, PSMB6, ILF3, PTBP1, RPL8, FEN1, TCEA1, RBBP4, HDGF, TOP2B,
H1-3, IFI16, SUB1, PCBP2, LMNA, SYNCRIP, MITD1, INTS11, SF3B3, EEF1A1, U2AF1, PPP2R1A, HNRNPAB, TUBB
